Reduced eye contact
Homo sapiens, Human Phenotype Ontology gene annotations

A reduced frequency or duration of eye contact.

Identifier: HP:0000817
Synonyms: Poor eye contact
Parent terms: is a Abnormal eye contact

Genes with this phenotype in their diseases (133):
- TARS2 (threonyl-tRNA synthetase 2, mitochondrial): combined oxidative phosphorylation defect type 21 (OMIM:615918, 1/1)
- FOXRED1 (FAD dependent oxidoreductase domain containing 1): Isolated complex I deficiency (ORPHA:2609, very frequent)
- RAB11B (RAB11B, member RAS oncogene family): neurodevelopmental disorder with ataxic gait, absent speech, and decreased cortical white matter (OMIM:617807, 1/5)
- GLS (glutaminase): infantile cataract, skin abnormalities, glutamate excess, and impaired intellectual development (OMIM:618339, 1/1)
- MEG3 (maternally expressed 3): Temple syndrome due to paternal 14q32.2 hypomethylation (ORPHA:254531, occasional)
- SYT1 (synaptotagmin 1): Infantile hypotonia-oculomotor anomalies-hyperkinetic movements-developmental delay syndrome (ORPHA:522077, frequent)
- IKZF2 (IKAROS family zinc finger 2): ICHAD syndrome (OMIM:621234, 1/1)
- NDUFAF4 (NADH:ubiquinone oxidoreductase complex assembly factor 4): Isolated complex I deficiency (ORPHA:2609, very frequent); mitochondrial complex I deficiency, nuclear type 15 (OMIM:618237, 5/5)
- AFG2A (AAA ATPase AFG2A): Microcephaly-intellectual disability-sensorineural hearing loss-epilepsy-abnormal muscle tone syndrome (ORPHA:457351, frequent)
- SPEN (spen family transcriptional repressor): Radio-Tartaglia syndrome (OMIM:619312, 3/32)
- GRIN2B (glutamate ionotropic receptor NMDA type subunit 2B): developmental and epileptic encephalopathy, 27 (OMIM:616139, 1/2)
- TBC1D23 (TBC1 domain family member 23): pontocerebellar hypoplasia, type 11 (OMIM:617695)
- NEXMIF (neurite extension and migration factor): X-linked intellectual disability, Cantagrel type (OMIM:300912, 3/7)
- GRIA3 (glutamate ionotropic receptor AMPA type subunit 3): X-linked intellectual disability due to GRIA3 mutations (ORPHA:364028, occasional)
- CLP1 (cleavage factor polyribonucleotide kinase subunit 1): pontocerebellar hypoplasia type 10 (OMIM:615803)
- GALNT2 (polypeptide N-acetylgalactosaminyltransferase 2): congenital disorder of glycosylation, type iit (OMIM:618885, 5/7)
- SPTBN1 (spectrin beta, non-erythrocytic 1): developmental delay, impaired speech, and behavioral abnormalities (OMIM:619475, 2/29)
- NDUFS4 (NADH:ubiquinone oxidoreductase subunit S4): Isolated complex I deficiency (ORPHA:2609, very frequent); mitochondrial complex I deficiency, nuclear type 1 (OMIM:252010, 2/2)
- SLC13A5 (solute carrier family 13 member 5): developmental and epileptic encephalopathy, 25 (OMIM:615905, 2/8)
- SHANK3 (SH3 and multiple ankyrin repeat domains 3): Phelan-McDermid syndrome (OMIM:606232, frequent)
- DOCK7 (dedicator of cytokinesis 7): Early-onset epileptic encephalopathy-cortical blindness-intellectual disability-facial dysmorphism syndrome (ORPHA:411986, frequent)
- NDUFAF2 (NADH:ubiquinone oxidoreductase complex assembly factor 2): Isolated complex I deficiency (ORPHA:2609, very frequent)
- UGP2 (UDP-glucose pyrophosphorylase 2): developmental and epileptic encephalopathy, 83 (OMIM:618744, 16/17)
- WDR83OS (WD repeat domain 83 opposite strand): neurodevelopmental disorder with variable familial hypercholanemia (OMIM:621016, 1/12)
- PUF60 (poly(U) binding splicing factor 60): 8q24.3 microdeletion syndrome (ORPHA:508488, occasional)
- ALG13 (ALG13 UDP-N-acetylglucosaminyltransferase subunit): developmental and epileptic encephalopathy, 36 (OMIM:300884); ALG13-CDG (ORPHA:324422, occasional)
- PIGP (phosphatidylinositol glycan anchor biosynthesis class P): developmental and epileptic encephalopathy, 55 (OMIM:617599)
- GRIN1 (glutamate ionotropic receptor NMDA type subunit 1): neurodevelopmental disorder with or without hyperkinetic movements and seizures, autosomal recessive (OMIM:617820, 1/2)
- NDE1 (nudE neurodevelopment protein 1): NDE1-related microhydranencephaly (OMIM:605013, 2/2)
- KCNT1 (potassium sodium-activated channel subfamily T member 1): developmental and epileptic encephalopathy, 14 (OMIM:614959, occasional)
- MEF2C (myocyte enhancer factor 2C): neurodevelopmental disorder with hypotonia, stereotypic hand movements, and impaired language (OMIM:613443, 6/6)
- NDUFAF8 (NADH:ubiquinone oxidoreductase complex assembly factor 8): Isolated complex I deficiency (ORPHA:2609, very frequent)
- PIGA (phosphatidylinositol glycan anchor biosynthesis class A): multiple congenital anomalies-hypotonia-seizures syndrome 2 (OMIM:300868, 2/2)
- MICOS13 (mitochondrial contact site and cristae organizing system subunit 13): combined oxidative phosphorylation deficiency 37 (OMIM:618329, 3/3)
- NDUFV2 (NADH:ubiquinone oxidoreductase core subunit V2): Isolated complex I deficiency (ORPHA:2609, very frequent)
- ADCY5 (adenylate cyclase 5): neurodevelopmental disorder with hyperkinetic movements and dyskinesia (OMIM:619651, 1/2)
- NDUFAF3 (NADH:ubiquinone oxidoreductase complex assembly factor 3): Isolated complex I deficiency (ORPHA:2609, very frequent); mitochondrial complex I deficiency, nuclear type 18 (OMIM:618240, 1/5)
- NDUFB3 (NADH:ubiquinone oxidoreductase subunit B3): Isolated complex I deficiency (ORPHA:2609, very frequent)
- WSB2 (WD repeat and SOCS box containing 2): Luo-Agrawal neurodevelopmental syndrome (OMIM:621552, 1/1)
- AP3B2 (adaptor related protein complex 3 subunit beta 2): developmental and epileptic encephalopathy, 48 (OMIM:617276, 11/11)
- NDUFB11 (NADH:ubiquinone oxidoreductase subunit B11): Isolated complex I deficiency (ORPHA:2609, very frequent)
- NDUFB9 (NADH:ubiquinone oxidoreductase subunit B9): Isolated complex I deficiency (ORPHA:2609, very frequent)
- NDUFS1 (NADH:ubiquinone oxidoreductase core subunit S1): Isolated complex I deficiency (ORPHA:2609, very frequent)
- MDH2 (malate dehydrogenase 2): developmental and epileptic encephalopathy, 51 (OMIM:617339, 1/3)
- UNC13A (unc-13 homolog A): neurodevelopmental disorder with speech delay, movement abnormalities, and seizures (OMIM:621456, 1/1)
- ADNP (activity dependent neuroprotector homeobox): ADNP-related multiple congenital anomalies - intellectual disability - autism spectrum disorder (OMIM:615873, 1/10)
- ATP1A2 (ATPase Na+/K+ transporting subunit alpha 2): developmental and epileptic encephalopathy 98 (OMIM:619605, 1/6)
- CDKL5 (cyclin dependent kinase like 5): Atypical Rett syndrome (ORPHA:3095, very frequent); CDKL5-deficiency disorder (ORPHA:505652, frequent); developmental and epileptic encephalopathy, 2 (OMIM:300672, 2/5)
- RARS1 (arginyl-tRNA synthetase 1): RARS-related autosomal recessive hypomyelinating leukodystrophy (ORPHA:438114, frequent)
- ADSL (adenylosuccinate lyase): adenylosuccinate lyase deficiency (OMIM:103050, 5/7)
- MT-ND1 (mitochondrially encoded NADH dehydrogenase 1): Isolated complex I deficiency (ORPHA:2609, very frequent)
- NDUFS7 (NADH:ubiquinone oxidoreductase core subunit S7): Isolated complex I deficiency (ORPHA:2609, very frequent)
- UGGT1 (UDP-glucose glycoprotein glucosyltransferase 1): Congenital disorder of glycosylation, type IICC (OMIM:621381, 1/9)
- JKAMP (JNK1/MAPK8 associated membrane protein): neurodevelopmental disorder with seizures and impaired intellectual and language development (OMIM:621533, 1/1)
- CNTNAP1 (contactin associated protein 1): congenital hypomyelinating neuropathy 3 (OMIM:618186, 1/3)
- GABRA2 (gamma-aminobutyric acid type A receptor subunit alpha2): developmental and epileptic encephalopathy, 78 (OMIM:618557, 1/1)
- GFM2 (GTP dependent ribosome recycling factor mitochondrial GFM2): Combined oxidative phosphorylation defect type 39 (ORPHA:565624, frequent); combined oxidative phosphorylation deficiency 39 (OMIM:618397, 2/2)
- MYT1L (myelin transcription factor 1 like): MYT1L-related developmental delay-intellectual disability-obesity syndrome (ORPHA:647799, occasional)
- TIMMDC1 (translocase of inner mitochondrial membrane domain containing 1): Isolated complex I deficiency (ORPHA:2609, very frequent)
- NDUFS3 (NADH:ubiquinone oxidoreductase core subunit S3): Isolated complex I deficiency (ORPHA:2609, very frequent)
- NDUFA6 (NADH:ubiquinone oxidoreductase subunit A6): Isolated complex I deficiency (ORPHA:2609, very frequent)
- AGTPBP1 (ATP/GTP binding carboxypeptidase 1): neurodegeneration, childhood-onset, with cerebellar atrophy (OMIM:618276)
- LGI1 (leucine rich glioma inactivated 1): developmental and epileptic encephalopathy 121 (OMIM:621475, 1/1)
- MBD5 (methyl-CpG binding domain protein 5): intellectual developmental disorder, autosomal dominant 1 (OMIM:156200, 1/2)
- GPHN (gephyrin): sulfite oxidase deficiency due to molybdenum cofactor deficiency type C (OMIM:615501, 1/1)
- NDUFS2 (NADH:ubiquinone oxidoreductase core subunit S2): Isolated complex I deficiency (ORPHA:2609, very frequent)
- SMC1A (structural maintenance of chromosomes 1A): developmental and epileptic encephalopathy, 85, with or without midline brain defects (OMIM:301044, 1/1); Atypical Rett syndrome (ORPHA:3095, very frequent)
- DOLK (dolichol kinase): DK1-CDG (ORPHA:91131, occasional)
- ARFGEF2 (ARF guanine nucleotide exchange factor 2): periventricular heterotopia with microcephaly, autosomal recessive (OMIM:608097)
- FLCN (folliculin): Potocki-Lupski syndrome (OMIM:610883)
- CAMK2B (calcium/calmodulin dependent protein kinase II beta): intellectual developmental disorder, autosomal dominant 54 (OMIM:617799, 3/10)
- NDUFA13 (NADH:ubiquinone oxidoreductase subunit A13): mitochondrial complex I deficiency, nuclear type 28 (OMIM:618249, 1/2)
- ARX (aristaless related homeobox): developmental and epileptic encephalopathy, 1 (OMIM:308350, 1/1)
- FOXG1 (forkhead box G1): FOXG1 disorder (OMIM:613454)
- NDUFS8 (NADH:ubiquinone oxidoreductase core subunit S8): Isolated complex I deficiency (ORPHA:2609, very frequent)
- NDUFB10 (NADH:ubiquinone oxidoreductase subunit B10): Isolated complex I deficiency (ORPHA:2609, very frequent)
- NDUFAF1 (NADH:ubiquinone oxidoreductase complex assembly factor 1): Isolated complex I deficiency (ORPHA:2609, very frequent)
- RNU5B-1 (RNA, U5B small nuclear 1): neurodevelopmental disorder with seizures and joint laxity (OMIM:621302, 1/6)
- NTRK2 (neurotrophic receptor tyrosine kinase 2): obesity, hyperphagia, and developmental delay (OMIM:613886)
- UBA5 (ubiquitin like modifier activating enzyme 5): developmental and epileptic encephalopathy, 44 (OMIM:617132, 4/9)
- RTL1 (retrotransposon Gag like 1): Temple syndrome due to paternal 14q32.2 hypomethylation (ORPHA:254531, occasional)
- NUBPL (NUBP iron-sulfur cluster assembly factor, mitochondrial): Isolated complex I deficiency (ORPHA:2609, very frequent)
- DHDDS (dehydrodolichyl diphosphate synthase subunit): (OMIM:621567, 1/1)
- ATXN7L3 (ataxin 7 like 3): Harel-Tora neurodevelopmental syndrome (OMIM:621377, 1/1)
- NDUFC2 (NADH:ubiquinone oxidoreductase subunit C2): mitochondrial complex I deficiency, nuclear type 36 (OMIM:619170, 1/3)
- NEUROD2 (neuronal differentiation 2): developmental and epileptic encephalopathy, 72 (OMIM:618374, 1/2)
- MT-ND2 (mitochondrially encoded NADH dehydrogenase 2): Isolated complex I deficiency (ORPHA:2609, very frequent)
- GUF1 (GTP binding elongation factor GUF1): developmental and epileptic encephalopathy, 40 (OMIM:617065, 1/3)
- CUX2 (cut like homeobox 2): developmental and epileptic encephalopathy, 67 (OMIM:618141, 1/9)
- TRIM8 (tripartite motif containing 8): focal segmental glomerulosclerosis and neurodevelopmental syndrome (OMIM:619428, 1/1)
- NDUFV1 (NADH:ubiquinone oxidoreductase core subunit V1): Isolated complex I deficiency (ORPHA:2609, very frequent)
- OPHN1 (oligophrenin 1): X-linked intellectual disability-cerebellar hypoplasia syndrome (ORPHA:137831, frequent)
- INPP4A (inositol polyphosphate-4-phosphatase type I A): neurodevelopmental disorder with growth impairment, quadriparesis, and poor or absent speech (OMIM:621354, 1/1)
- DEAF1 (DEAF1 transcription factor): intellectual disability, autosomal dominant 24 (OMIM:615828, 3/4); Intellectual disability-epilepsy-extrapyramidal syndrome (ORPHA:468620, very frequent)
- SLC25A12 (solute carrier family 25 member 12): developmental and epileptic encephalopathy, 39 (OMIM:612949, 1/1)
- BAIAP2 (BAR/IMD domain containing adaptor protein 2): developmental and epileptic encephalopathy 120 (OMIM:621468, 1/5)
- DLK1 (delta like non-canonical Notch ligand 1): Temple syndrome due to paternal 14q32.2 hypomethylation (ORPHA:254531, occasional)
- PPFIA3 (PPFI scaffold protein A3): PPFIA3-related neurodevelopmental disorder (OMIM:621122, 1/1)
- NDUFA1 (NADH:ubiquinone oxidoreductase subunit A1): Isolated complex I deficiency (ORPHA:2609, very frequent)
- NAV3 (neuron navigator 3): neurodevelopmental disorder with poor or absent speech, dysmorphic facies, and behavioral abnormalities (OMIM:621182, 1/1)
- RAI1 (retinoic acid induced 1): Potocki-Lupski syndrome (OMIM:610883)
- COX10 (cytochrome c oxidase assembly factor heme A:farnesyltransferase COX10): mitochondrial complex IV deficiency, nuclear type 3 (OMIM:619046, 1/1)
- MED16 (mediator complex subunit 16): Guillouet-Gordon syndrome (OMIM:621220, 1/1)
- NALCN (sodium leak channel, non-selective): hypotonia, infantile, with psychomotor retardation and characteristic facies 1 (OMIM:615419)
- FMR1 (fragile X messenger ribonucleoprotein 1): fragile X syndrome (OMIM:300624, 8/13)
- TMEM163 (transmembrane protein 163): leukodystrophy, hypomyelinating, 25 (OMIM:620243, 1/4)
- FRMPD4 (FERM and PDZ domain containing 4): intellectual developmental disorder, X-linked 104 (OMIM:300983, 2/9)
- CACNA2D2 (calcium voltage-gated channel auxiliary subunit alpha2delta 2): cerebellar atrophy with seizures and variable developmental delay (OMIM:618501, 13/13)
- SEL1L (SEL1L adaptor subunit of SYVN1 ubiquitin ligase): neurodevelopmental disorder with hypotonia, poor growth, dysmorphic facies, and agammaglobulinemia (OMIM:621068, 1/1)
- MT-ND3 (mitochondrially encoded NADH dehydrogenase 3): Isolated complex I deficiency (ORPHA:2609, very frequent)
- MECP2 (methyl-CpG binding protein 2): Atypical Rett syndrome (ORPHA:3095, very frequent); intellectual developmental disorder, X-linked, syndromic, Lubs type (OMIM:300260, 19/19)
- RNU2-2 (RNA, U2 small nuclear 2): developmental and epileptic encephalopathy 119 (OMIM:621304, 1/1)
- CNTNAP2 (contactin associated protein 2): CNTNAP2-related developmental and epileptic encephalopathy (ORPHA:163681, occasional); cortical dysplasia-focal epilepsy syndrome (OMIM:610042, 6/14)
- NTNG1 (netrin G1): Atypical Rett syndrome (ORPHA:3095, very frequent)
- SLC25A1 (solute carrier family 25 member 1): D,L-2-hydroxyglutaric aciduria (OMIM:615182)
- PTPMT1 (protein tyrosine phosphatase mitochondrial 1): neurodevelopmental disorder with ataxia and brain abnormalities (OMIM:621199, 1/1)
- TMEM126B (transmembrane protein 126B): Isolated complex I deficiency (ORPHA:2609, very frequent)
- ALG2 (ALG2 alpha-1,3/1,6-mannosyltransferase): congenital disorder of glycosylation, type Ii (OMIM:607906, 1/3)
- MMADHC (metabolism of cobalamin associated D): Homocystinuria-megaloblastic anemia cblD type (OMIM:620952, 1/1)
- TWNK (twinkle mtDNA helicase): mitochondrial DNA depletion syndrome 7 (hepatocerebral type) (OMIM:271245, 1/2)
- NDUFS6 (NADH:ubiquinone oxidoreductase subunit S6): Isolated complex I deficiency (ORPHA:2609, very frequent)
- GFM1 (G elongation factor mitochondrial 1): hepatoencephalopathy due to combined oxidative phosphorylation defect type 1 (OMIM:609060)
- GNB5 (G protein subunit beta 5): GNB5-related intellectual disability-cardiac arrhythmia syndrome (ORPHA:542306, occasional)
- ST3GAL3 (ST3 beta-galactoside alpha-2,3-sialyltransferase 3): developmental and epileptic encephalopathy, 15 (OMIM:615006, 1/1)
- NDUFAF5 (NADH:ubiquinone oxidoreductase complex assembly factor 5): Isolated complex I deficiency (ORPHA:2609, very frequent)
- ADAM22 (ADAM metallopeptidase domain 22): developmental and epileptic encephalopathy, 61 (OMIM:617933, 1/1)
- GABBR2 (gamma-aminobutyric acid type B receptor subunit 2): Atypical Rett syndrome (ORPHA:3095, very frequent)
- IREB2 (iron responsive element binding protein 2): neurodegeneration, early-onset, with choreoathetoid movements and microcytic anemia (OMIM:618451, 1/1)
- NDUFA9 (NADH:ubiquinone oxidoreductase subunit A9): Isolated complex I deficiency (ORPHA:2609, very frequent)
- NDUFA11 (NADH:ubiquinone oxidoreductase subunit A11): Isolated complex I deficiency (ORPHA:2609, very frequent)
- POLA1 (DNA polymerase alpha 1, catalytic subunit): X-linked intellectual disability, van Esch type (OMIM:301030, 1/9)
- WWOX (WW domain containing oxidoreductase): developmental and epileptic encephalopathy, 28 (OMIM:616211, 19/25)
- FH (fumarate hydratase): Fumaric aciduria (ORPHA:24, occasional)
